Organism: Mus musculus
Source: TFLink, small- and large-scale evidence

Targets (2):
- Serpine1 (serine (or cysteine) peptidase inhibitor, clade E, member 1)
- Scgb3a1 (secretoglobin, family 3A, member 1)

Transcription factor: Hltf (helicase-like transcription factor)
